Transcription factor: CASZ1 (castor zinc finger 1)
Species: Homo sapiens
Database: ChEA3, Enrichr query co-occurrence library
Content: the 300 genes that most often appear with the factor in gene lists submitted for enrichment analysis

Co-occurring genes (299):
NCOA3 CELSR1 HHAT PXDN PTP4A3 HOOK1 CHD6 NAV2 HOOK2 LRIG1 ZFHX3 BHLHE40 GSE1 PRDM16 CDKN1A NCOR2 TINAGL1 RORA NFIX AURKB BTG2 PTPRF ANK3 ANK1 NFIA
NFIB ATF3 PLEC KLF4 BCL11B DLEC1 MAFB CACNA1A EGR1 ZMIZ1 IGF1R PLPPR3 CHD7 CHEK2 FOS CAMTA1 CTDSP2 ARID5B AHNAK AUTS2 MRTFA FGFR2 KIF26B EFNB2 SMIM29
NOTCH1 MCF2L EPAS1 JARID2 SERPINB8 SMAD7 ADGRL2 SH3PXD2A HIVEP3 EFNA5 TNS1 PLEKHA6 FGFR1 TCF7L2 NEBL TACC2 NEDD4L TNS3 NAV1 FOSL2 NDRG1 FOXP1 ZFP36L1 FLNB ID3
NFIC SHROOM3 KIAA1217 JAG1 RERE CD44 DST PRDM1 BCL11A KCNMA1 SYNPO JUN UNC5B DSP PLXNA2 THBS1 SGK1 EPHA4 DAB2IP ABCA1 PDE4D SVIL SLCO3A1 IRS2 ABLIM1
SDK1 JUP GATA3 PCDH1 PALLD CADM1 LMO7 SORBS1 ATP1B1 SULF2 MSI2 DDR2 MAML3 ID2 COL5A1 SIPA1L2 GADD45B ARID1B RUNX1 CADPS2 KLF5 GATD3 EPHA2 PTPRU COBL
ESRRG SOX9 NECTIN1 DDIT4 DUSP5 TNRC18 OBSCN MYO10 PFKFB3 ABTB2 NTN1 TGFBR3 PDPK1 AFF3 GSN TXNIP RAP1GAP SHANK2 RREB1 PBX1 NIBAN1 NR4A2 CUX1 TBX3 EPHB3
ATP2B4 ADGRG1 DPYSL2 PIK3C2B MTSS1 SLC22A23 IGFBP5 FBXO32 KIF1B ABR KLF6 AGAP1 PRKCSH CAMK2N1 FGFR3 SEMA6A BCL6 NELL2 VCAN CCN1 PMEPA1 NFATC1 NXN EGLN3 MEIS2
MYH7B BCL2L11 NR2F2 DLL1 IGSF3 TENM4 ITPKB BACH2 RAP1GAP2 COL18A1 EPHB2 HSPG2 RBM47 CCND1 NFATC2 FAT1 DUSP4 BCOR MEIS1 ZFP36L2 PLPP3 ABLIM2 SETBP1 CCND2 SMAD6
PTPRN2 SORBS2 LAMA5 BMP7 VEGFA MAN1C1 PRKCA MELTF SORL1 ABTB3 SOCS3 TRAF3 ADM DUSP12 TPM1 FANCA KCNH2 RETREG1 ZBTB16 CXXC5 FRMD4A PKN1 MAPT SATB1 SLC43A2
SYNE2 SMAD3 EGFR PDE4DIP PRKCZ ITM2C HDAC4 ETS2 AGRN VAV3 SYT7 IRX3 DACH1 FRY PMAIP1 RXRA NEDD9 ETS1 KLF9 MACF1 PDZRN3 MLF2 FZD9 CDKN1C ALCAM
ARL4C DUSP10 LOXL2 CORO2A RUNX3 CXCL12 PHLDA1 SOX4 PRKCE GADD45A MECOM PLXND1 WNT4 CXCL10 MAF PIGU HSPB1 KAZN TLE3 BTG1 ZBTB20 CBFA2T3 PROX1 LFNG ZEB2
CKB CRISPLD2 CAMK2B RHOB CRIM1 MEF2C ECE1 KANK1 RARA COL1A1 LLGL2 CACNA1C MYO18A TRIO VSIG2 MAST4 EGR3 SLC7A5 CITED2 EBF1 PDZD2 PPL CCDC88C LIMCH1
